Organism: Homo sapiens
Source: ChEA3 tissue library, pancreas
Content: genes co-expressed with the factor in samples of this tissue

Co-expressed genes (300):
CYP4F8, CTCFL, GLIPR1L2, OLA1P3, DNAAF4, CRYBB2P1, PLEKHD1, RP11-307A17.2, CCDC27, KIF6, ACSM2A, HTRA4, HELB, HYKK, CCDC30, SYNPO2L, CSPG4P12, MGAT4C, CA5A, C12orf76, PPP5D1P, FAM47E, PDE6A, LPO, OPRM1,
PRDM7, SRARP, DDHD1, DYNAP, RYR3, WDPCP, RP5-1000K24.2, MCF2L2, TOGARAM2, ZNF788P, RP5-1063M23.3, XKR4, KCNV1, KIR3DX1, KLHL33, SIGLEC8, GSTO2, TIGD1, CDKL5, INO80C, RP11-455G16.1, SLC27A5, FAM221A, UTS2B, AP4S1,
RP11-111M22.2, CFAP69, ZNF519, CFAP92, ACBD7, LINC02898, DCDC1, PCDHA4, CCL16, ZC3H11D, RP11-74M13.4, STK33, ANKLE1, RGR, TMC2, MTO1, GRM6, GOLGA6L22, KCNB1, SLC2A5, ZBTB8B, GALR1, C4orf36, ZNF470, SAG,
RP11-551L14.4, CLN5, TEX9, RP11-124L9.2, GNRHR2, TPH2, PARP15, ZNF200, AL023806.1, L2HGDH, MYO15A, GYG2P1, C4BPB, GTF2IP7, EFCAB12, RNFT2, ADGRD2, CCDC122, ZKSCAN3, CHP2, CYB5R5, SHC4, KLRD1, ASB3, CYP4A11,
ACSM2B, KIAA2012, ZNF562, AKR1B15, FTO, LINC00680, KCNG4, CACNB4, CFAP74, FER1L5, CPN2, RP11-169L17.3, TAF1L, POLR1HASP, C2CD3, APOL4, XKR5, CCDC125, SFTPB, CYSLTR1, HLA-DQA1, ABCC9, DNM1P51, ALG11, RPS6KA5,
HERC2P8, DRC8, ZNF445, NANOG, RP11-153M7.3, C12orf60, KYNU, RDH16, ZNF382, PATE4, OR7E94P, NOS2P3, ZNF891, NTRK3, IGFL4, ZNF585A, SLC14A2, MTRFR, SLC1A6, ABCA9, FGF13, ST8SIA5, CFAP97D1, ALOX12P2, ANKRD20A19P,
FAM241A, ZNF793, ATXN3, VNN3P, EPS15P1, GSTM2, ACOT11, RPL3L, GOLGA8R, SMAD2, TTC34, CHRNA7, ERVW-1, FAM186A, FBXO24, AGBL1, MPP4, FSIP2, FYB2, MUC7, ZNF549, RPL23AP82, POU2AF1, SLC24A4, KCTD19,
GOSR1, STRC, ZNF670-ZNF695, B4GALNT2, TVP23A, KLF8, LECT2, RP11-452D2.2, HNRNPA1P54, ZNF506, OPHN1, TSPAN10, CYB5R4, SCIN, RP11-9J18.1, CHRNB4, HLA-L, MRPS17P1, SPATA31A7, RD3, ARHGAP28, HERC2P5, CDH8, OR7D2, ABCA6,
HERC2P4, WTIP, KATNAL2, WDR93, CYP8B1, SPMIP8, KCNE1, TCTN1, TRIM73, CECR7, TSEN2, ARHGAP22, PLA2G4D, GADL1, AC008072.1, GOLGA2P5, LILRB5, RP11-10O17.1, CATSPERG, NXNL2, SLC22A25, TMPRSS11BNL, DNM1P46, RP11-402K9.1, RP11-646I6.3,
TTC7B, FPGT-TNNI3K, ADH4, NEGR1, PRSS40A, SHISA9, SMG1P7, CAPS2, ARL17A, SLC4A5, ZNF665, PXMP4, SLCO1A2, RP11-216M21.1, TSSC2, PUS7L, HAMP, HTN1, UNC80, ZNF556, TCF23, POTEC, LTO1, CNGB1, PTPRVP,
RP11-157L3.11, FRK, RILPL2, FGGY, RPS6KL1, DNAH11, KHDC1, OR11A1, ORC4, LRRC57, MED9, SIAH1, AC008132.13, SUCLG2P4, TMEM45A, ACSBG1, KPNA5, ASPA, ZNF426, SULT1B1, NPAP1, DRAXIN, SSBP2, LDHAL6CP, KRT42P,
IGHVII-30-43, PRDM14, ZNF527, RP1L1, TMEM192, PCDHGA6, SULT1C5P, SPEF2, WFDC1, RP11-586D19.1, CASP10, RP11-104H15.12, CRX, PGBD2, PSPN, LRRTM4, AIPL1, MRPS5, ESR2, SIGLEC11, C2orf92, ADCY2, MORC4, PATE2, BX004987.1

Transcription factor: ZNF19 (zinc finger protein 19)
